cellular response to dexamethasone stimulus
Xenopus tropicalis, Gene Ontology annotations

Any process that results in a change in state or activity of a cell (in terms of movement, secretion, enzyme production, gene expression, etc.) as a result of a dexamethasone stimulus.

Identifier: GO:0071549
Parent terms: is a cellular response to glucocorticoid stimulus; is a response to dexamethasone; is a cellular response to ketone
Aspect: biological process
Evidence codes: IBA biological aspect of ancestor

Genes annotated directly (2):
- pck2 (phosphoenolpyruvate carboxykinase 2 (mitochondrial)): involved in, IBA
- pck1 (phosphoenolpyruvate carboxykinase 1): involved in, IBA
